# Ste kinases (STE)

Organism: Drosophila melanogaster
Source: FlyBase gene groups

Ste20 kinases (STE20) (11):
ninaC, mbt, msn, Pak, fray, Slik, Tao, Pak3, GckIII, hpo, hppy

Ste7 map kinase kinases (STE7-MAPKK) (4):
lic, Mkk4, hep, Dsor1

Ste11 map kinase kinase kinases (STE11-MAPKKK) (2):
- Mekk1 (Mekk1)
- Ask1 (Apoptotic signal-regulating kinase 1)

Identifier: FBgg0000243
Parent terms: subgroup of Protein kinases (PK)
Child terms with annotated genes: Ste20 kinases (STE20) (11); Ste7 map kinase kinases (STE7-MAPKK) (4); Ste11 map kinase kinase kinases (STE11-MAPKKK) (2)
